Relations of Homo sapiens PDIA4 in curated interaction databases, through Pathway Commons

PDIA4 interacts with AATK (IntAct/BioGRID) [PMID 35384245]; ACE2 (BioGRID) [PMID 36584595]; ACTR3 (BioGRID) [PMID 34079125]; ADAMTS4 (BioGRID) [PMID 33961781]; AGR2 (BioGRID) [PMID 30575818]; AHCYL1 (BioGRID) [PMID 35831314]; AHSG (BioGRID) [PMID 24981860]; AKAP1 (BioGRID) [PMID 34079125]; AKAP8L (BioGRID) [PMID 35831314]; ALDH7A1 (BioGRID) [PMID 22863883]; ALK (IntAct/BioGRID) [PMID 35384245]; ALPP (BioGRID) [PMID 33961781]; AMPD2 (BioGRID) [PMID 35831314]; ANP32A (BioGRID) [PMID 24981860]; ANP32B (BioGRID) [PMID 24981860]; ANXA5 (BioGRID) [PMID 24981860]; APMAP (BioGRID) [PMID 34079125]; APOB (BioGRID/HPRD) [PMID 9694898, 12397072]; APOO (BioGRID) [PMID 32877691]; ARHGAP21 (IntAct/BioGRID) [PMID 32203420]; ARHGAP23 (BioGRID) [PMID 32203420]; ARHGEF6 (IntAct/BioGRID) [PMID 32203420]; ARMC5 (BioGRID) [PMID 35687106]; ARSA (BioGRID) [PMID 33961781]; ASNS (BioGRID) [PMID 22863883].
PDIA4 interacts with ASPH (BioGRID) [PMID 34079125]; ATF2 (IntAct/BioGRID) [PMID 22304920]; ATP5IF1 (BioGRID) [PMID 24981860]; ATP6AP2 (BioGRID) [PMID 34079125]; AXL (IntAct/BioGRID) [PMID 35384245]; B2M (IntAct) [PMID 28169297]; B3GLCT (BioGRID) [PMID 34079125]; B3GNT3 (BioGRID) [PMID 33961781]; B4GALT3 (BioGRID) [PMID 34079125]; BAG1 (BioGRID) [PMID 34428256]; BAP1 (BioGRID) [PMID 35446349]; BASP1 (BioGRID) [PMID 24981860]; BCAP31 (BioGRID) [PMID 34079125]; BCL2L1 (IntAct/BioGRID) [PMID 21900206]; BIRC3 (BioGRID) [PMID 30948266]; BOP1 (IntAct/BioGRID) [PMID 30021884]; BRCA1 (BioGRID) [PMID 26831064]; BRI3BP (BioGRID) [PMID 34079125]; BSG (BioGRID) [PMID 34709727]; CALM1 (BioGRID) [PMID 24981860]; CALM2 (BioGRID) [PMID 24981860]; CALM3 (BioGRID) [PMID 24981860]; CALR (BioGRID) [PMID 24981860, 34079125]; CALR3 (BioGRID) [PMID 31056421, 34079125]; CALU (BioGRID) [PMID 34079125].
PDIA4 interacts with CANX (BioGRID) [PMID 34079125, 35271311]; CAPN2 (BioGRID) [PMID 22863883]; CAPNS1 (BioGRID) [PMID 22863883]; CBLN4 (BioGRID) [PMID 33961781]; CCDC134 (BioGRID) [PMID 34079125]; CCDC47 (BioGRID) [PMID 34079125]; CCDC6 (BioGRID) [PMID 35384245]; CCDC8 (BioGRID) [PMID 24711643]; CCNF (BioGRID) [PMID 33729478]; CD81 (IntAct) [PMID 26212323]; CDH2 (BioGRID) [PMID 22939629]; CDK2 (BioGRID) [PMID 21319273]; CDK7 (BioGRID) [PMID 36042349]; CEP78 (BioGRID) [PMID 24981860]; CFTR (IntAct/BioGRID) [PMID 26618866, 29924966, 31324722, 36012204]; CHID1 (BioGRID) [PMID 34079125]; CHMP4C (BioGRID) [PMID 31586073]; CKAP4 (BioGRID) [PMID 34079125]; CLCC1 (BioGRID) [PMID 34079125]; CLEC4D (BioGRID) [PMID 34709727]; CLEC4E (BioGRID) [PMID 34709727]; CLPTM1 (BioGRID) [PMID 34079125]; CLPTM1L (BioGRID) [PMID 34079125]; CNPY2 (BioGRID) [PMID 34079125]; CNPY3 (BioGRID) [PMID 34079125].
PDIA4 interacts with CNTRL (IntAct/BioGRID) [PMID 26638075]; COL14A1 (BioGRID) [PMID 34079125]; COL1A1 (IntAct) [PMID 26848503]; COL4A3 (IntAct/BioGRID) [PMID 30021884]; COL6A1 (BioGRID) [PMID 34079125]; COLGALT1 (BioGRID) [PMID 34079125]; COMP (IntAct) [PMID 23956175]; COX14 (IntAct/BioGRID) [PMID 29568061]; COX4I1 (IntAct/BioGRID) [PMID 29568061, 34079125]; CPNE3 (BioGRID) [PMID 35831314]; CSF1R (IntAct/BioGRID) [PMID 35384245]; CST1 (BioGRID) [PMID 36369321]; CST11 (BioGRID) [PMID 33961781]; CTSB (BioGRID) [PMID 34709727]; CTSL (BioGRID) [PMID 34709727]; CTSS (BioGRID) [PMID 34709727]; CUL7 (BioGRID) [PMID 24711643]; DAG1 (IntAct) [PMID 30914516]; DCTN2 (BioGRID) [PMID 35831314]; DDOST (BioGRID) [PMID 34079125]; DDX39B (BioGRID) [PMID 24981860]; DHFR2 (BioGRID) [PMID 34079125]; DHX38 (IntAct/BioGRID) [PMID 30021884]; DNAJB11 (BioGRID) [PMID 33957083, 34079125]; DNAJB12 (BioGRID) [PMID 33957083].
PDIA4 interacts with DNAJB14 (BioGRID) [PMID 33957083]; DNAJB9 (BioGRID) [PMID 33957083]; DNAJC10 (BioGRID) [PMID 33957083, 34079125]; DNAJC16 (BioGRID) [PMID 33957083]; DNAJC18 (BioGRID) [PMID 33957083]; DNAJC25 (BioGRID) [PMID 33957083]; DNAJC3 (BioGRID) [PMID 33957083, 34079125]; DNAJC30 (BioGRID) [PMID 33957083]; DNAJC5B (BioGRID) [PMID 33957083]; DNASE1L1 (BioGRID) [PMID 33961781]; DOCK3 (IntAct/BioGRID) [PMID 30021884, 32203420]; DOCK7 (IntAct/BioGRID) [PMID 32203420]; DPP4 (BioGRID) [PMID 34709727]; DPY19L3 (BioGRID) [PMID 34079125]; DYNC1I2 (BioGRID) [PMID 35831314]; E2F4 (BioGRID) [PMID 35253629]; ECEL1 (BioGRID) [PMID 33961781]; EDEM1 (BioGRID) [PMID 33671632]; EDEM3 (BioGRID) [PMID 28366632]; EFEMP1 (BioGRID) [PMID 27777122]; EIF2B1 (IntAct/BioGRID) [PMID 17353931]; EIF3D (BioGRID) [PMID 35831314]; EIF6 (BioGRID) [PMID 24981860]; ELAVL1 (BioGRID) [PMID 19322201]; EMC1 (BioGRID) [PMID 34079125].
PDIA4 interacts with EMC3 (IntAct/BioGRID) [PMID 28514442, 33961781]; EMC7 (IntAct/BioGRID) [PMID 28514442, 33961781]; ENPP7 (BioGRID) [PMID 33961781]; EP300 (BioGRID) [PMID 33742100]; EPHA10 (IntAct/BioGRID) [PMID 35384245]; EPHA8 (IntAct/BioGRID) [PMID 35384245]; EPHB2 (IntAct/BioGRID) [PMID 35384245]; EPHB6 (IntAct/BioGRID) [PMID 35384245]; ERAP1 (BioGRID) [PMID 34079125]; ERAP2 (BioGRID) [PMID 34079125]; ERBB2 (IntAct/BioGRID) [PMID 35384245]; ERBB3 (IntAct/BioGRID) [PMID 35384245]; ERGIC1 (BioGRID) [PMID 34079125]; ERLIN1 (BioGRID) [PMID 34079125]; ERLIN2 (BioGRID) [PMID 34079125]; ERN2 (IntAct/BioGRID) [PMID 32707033]; ERO1A (IntAct/BioGRID) [PMID 20802462, 34079125]; ERO1B (IntAct/BioGRID) [PMID 20802462, 34079125]; ERP29 (BioGRID) [PMID 34079125]; ERP44 (BioGRID) [PMID 34079125]; EWSR1 (BioGRID) [PMID 24999758]; EZH2 (BioGRID) [PMID 36517590]; FBN2 (BioGRID) [PMID 34079125]; FGD5 (BioGRID) [PMID 32203420]; FGFR1 (IntAct/BioGRID) [PMID 35384245].
PDIA4 interacts with FGFR4 (IntAct/BioGRID) [PMID 35384245]; FIP1L1 (BioGRID) [PMID 35831314]; FKBP10 (BioGRID) [PMID 34079125]; FKBP2 (BioGRID) [PMID 34079125]; FKBP3 (BioGRID) [PMID 24981860]; FLT1 (IntAct/BioGRID) [PMID 35384245]; FLT4 (IntAct/BioGRID) [PMID 35384245]; FOXRED2 (BioGRID) [PMID 34079125]; GADD45G (IntAct/BioGRID) [PMID 21900206]; GANAB (BioGRID) [PMID 34079125]; GCC2 (BioGRID) [PMID 35831314]; GGH (BioGRID) [PMID 24981860, 33961781]; GPX7 (BioGRID) [PMID 23123197]; GRAMD1A (BioGRID) [PMID 34079125]; GRIPAP1 (IntAct/BioGRID) [PMID 30021884]; GRN (IntAct) [PMID 26370502]; GSK3B (BioGRID) [PMID 30711629]; GSS (BioGRID) [PMID 22863883]; GUSB (BioGRID) [PMID 34079125]; GXYLT1 (BioGRID) [PMID 34079125]; H1-2 (IntAct/BioGRID) [PMID 30021884]; H1-5 (IntAct/BioGRID) [PMID 30021884]; H2AX (IntAct/BioGRID) [PMID 20000738, 34079125]; HDAC6 (BioGRID) [PMID 35676659]; HDGFL2 (IntAct/BioGRID) [PMID 30021884].
PDIA4 interacts with HEXIM1 (BioGRID) [PMID 29845934]; HLA-B (IntAct) [PMID 17353931]; HLA-C (BioGRID) [PMID 34079125]; HLA-DRA (HPRD) [PMID 1512535]; HMGB3 (BioGRID) [PMID 22863883]; HMGN1 (BioGRID) [PMID 24981860]; HSP90B1 (BioGRID/HPRD) [PMID 1512535, 9006956, 9694898, 24981860, 34079125]; HSPA13 (BioGRID) [PMID 33957083]; HSPA1A (BioGRID) [PMID 32687490]; HSPA1B (BioGRID) [PMID 32687490]; HSPA5 (BioGRID/HPRD) [PMID 9006956, 33957083, 34079125]; HSPA7 (BioGRID) [PMID 32687490]; HSPA8 (BioGRID) [PMID 32687490]; HSPE1 (BioGRID) [PMID 24981860]; HYOU1 (BioGRID/HPRD) [PMID 9006956, 34079125]; IDS (BioGRID) [PMID 33961781]; IFI16 (IntAct/BioGRID) [PMID 25665578]; IFITM1 (BioGRID) [PMID 34709727]; IFITM3 (BioGRID) [PMID 34709727]; IGF1R (IntAct/BioGRID) [PMID 35384245]; IGF2R (BioGRID) [PMID 34079125]; IKBIP (BioGRID) [PMID 34079125]; IKBKE (IntAct) [PMID 17353931]; IL5RA (BioGRID) [PMID 33961781]; ILF3 (BioGRID) [PMID 22939629].
PDIA4 interacts with IMMP1L (IntAct/BioGRID) [PMID 31617661]; IMMP2L (IntAct/BioGRID) [PMID 31617661]; INSR (IntAct/BioGRID) [PMID 35384245]; IRF8 (IntAct/BioGRID) [PMID 35140242]; ISOC1 (BioGRID) [PMID 22863883]; ITGB1 (BioGRID) [PMID 34079125]; KCNJ2 (IntAct) [PMID 32541000]; KIF14 (BioGRID) [PMID 31586073]; KRTAP10-8 (IntAct/BioGRID) [PMID 32296183]; KRTAP12-1 (IntAct/BioGRID) [PMID 32296183]; KRTAP4-11 (IntAct) [PMID 32296183]; LAIR2 (BioGRID) [PMID 33961781]; LAMB1 (BioGRID) [PMID 34079125]; LAMC1 (BioGRID) [PMID 34079125]; LAMP1 (IntAct/BioGRID) [PMID 29568061]; LCN2 (IntAct/BioGRID) [PMID 32296183]; LDLR (BioGRID) [PMID 16257961]; LGALS3BP (BioGRID) [PMID 34079125]; LGALS8 (BioGRID) [PMID 34225486]; LIPG (BioGRID) [PMID 33961781]; LMAN1 (BioGRID) [PMID 34079125]; LMAN2 (BioGRID) [PMID 34079125]; LMBR1L (BioGRID) [PMID 31073040]; LMTK3 (IntAct/BioGRID) [PMID 35384245]; LOXL2 (BioGRID) [PMID 31409639].
PDIA4 interacts with LRPAP1 (BioGRID) [PMID 34079125]; LRRC59 (BioGRID) [PMID 34079125]; LRRK2 (IntAct/BioGRID) [PMID 31046837]; LTK (IntAct/BioGRID) [PMID 35384245]; LYPD4 (BioGRID) [PMID 33961781]; LYZL2 (BioGRID) [PMID 33961781]; MAGT1 (BioGRID) [PMID 34079125]; MANF (BioGRID) [PMID 34079125]; MAP3K7 (IntAct/BioGRID) [PMID 32707033]; MARCKS (BioGRID) [PMID 24981860, 35831314]; MATN3 (IntAct) [PMID 16287128, 23956175]; MCM2 (BioGRID) [PMID 35831314]; MERTK (IntAct/BioGRID) [PMID 35384245]; MESD (BioGRID) [PMID 34079125]; MET (IntAct/BioGRID) [PMID 35384245]; MGST3 (IntAct/BioGRID) [PMID 29568061]; MIA2 (BioGRID) [PMID 34079125]; MIA3 (BioGRID) [PMID 34079125]; MIF (BioGRID) [PMID 24981860]; MINPP1 (BioGRID) [PMID 34079125]; MLEC (BioGRID) [PMID 34079125]; MOGS (BioGRID) [PMID 34079125]; MSN (BioGRID) [PMID 22863883]; MST1R (IntAct/BioGRID) [PMID 35384245]; MTSS2 (BioGRID) [PMID 33961781].
PDIA4 interacts with MTTP (HPRD) [PMID 9694898]; MYH10 (BioGRID) [PMID 35831314]; MYH15 (IntAct/BioGRID) [PMID 30021884]; MYLK4 (IntAct/BioGRID) [PMID 32707033]; MYO1E (BioGRID) [PMID 22863883]; NAA15 (BioGRID) [PMID 35831314]; NACA (BioGRID) [PMID 24981860]; NAE1 (BioGRID) [PMID 22863883]; NCLN (BioGRID) [PMID 34079125]; NCR3 (BioGRID) [PMID 33961781]; NEDD4 (IntAct/BioGRID) [PMID 24981860]; NENF (BioGRID) [PMID 22939629, 34079125]; NFE2L2 (IntAct) [PMID 34591642]; NGB (BioGRID) [PMID 31405213]; NIT2 (IntAct/BioGRID) [PMID 30021884]; NOMO2 (BioGRID) [PMID 34079125]; NOP56 (BioGRID) [PMID 34079125]; NRP1 (BioGRID) [PMID 34709727]; NTRK1 (BioGRID) [PMID 25921289]; NTRK3 (IntAct/BioGRID) [PMID 35384245]; NUCB1 (BioGRID) [PMID 34079125]; NUCB2 (BioGRID) [PMID 34079125]; NUDC (BioGRID) [PMID 35831314]; NUP210 (BioGRID) [PMID 34079125]; OBSL1 (BioGRID) [PMID 24711643].
PDIA4 interacts with OGA (BioGRID) [PMID 35831314]; OGFOD1 (BioGRID) [PMID 22863883]; OR2C1 (BioGRID) [PMID 24981860]; OR4N5 (IntAct/BioGRID) [PMID 30021884]; OS9 (BioGRID) [PMID 34079125]; P3H1 (BioGRID) [PMID 34079125]; P3H3 (BioGRID) [PMID 34079125]; P4HA1 (BioGRID) [PMID 34079125]; P4HA2 (BioGRID) [PMID 34079125]; P4HB (BioGRID) [PMID 22939629, 26344197, 34079125]; PACSIN2 (BioGRID) [PMID 35831314]; PAFAH1B1 (BioGRID) [PMID 22863883]; PAFAH1B2 (BioGRID) [PMID 22863883]; PARK7 (BioGRID) [PMID 24981860]; PCM1 (BioGRID) [PMID 35384245]; PCSK9 (BioGRID) [PMID 23085658]; PCYOX1 (BioGRID) [PMID 34079125]; PCYOX1L (BioGRID) [PMID 34079125]; PDGFRA (BioGRID) [PMID 33961781]; PDGFRB (IntAct/BioGRID) [PMID 35384245]; PDIA3 (IntAct/BioGRID) [PMID 17170699, 24981860, 34079125]; PDIA5 (BioGRID) [PMID 34079125]; PDIA6 (BioGRID) [PMID 34079125]; PEBP1 (BioGRID) [PMID 24981860]; PEX3 (BioGRID) [PMID 34079125].
PDIA4 interacts with PFN1 (BioGRID) [PMID 24981860]; PGAM1 (BioGRID) [PMID 24981860]; PGK1 (BioGRID) [PMID 24981860]; PHB1 (BioGRID) [PMID 27025967]; PIGK (BioGRID) [PMID 34079125]; PIGS (BioGRID) [PMID 34079125]; PIGT (BioGRID) [PMID 34079125]; PINK1 (BioGRID) [PMID 31300519]; PLD3 (BioGRID) [PMID 35007762]; PLD4 (BioGRID) [PMID 35007762]; PLGRKT (IntAct/BioGRID) [PMID 29568061]; PLOD1 (BioGRID) [PMID 34079125]; PLOD2 (BioGRID) [PMID 34079125]; PLOD3 (BioGRID) [PMID 34079125]; PLPBP (BioGRID) [PMID 22863883]; POC5 (IntAct) [PMID 30845169]; POFUT1 (BioGRID) [PMID 34079125]; POGLUT2 (BioGRID) [PMID 34079125]; POGLUT3 (BioGRID) [PMID 34079125]; PPIB (IntAct/BioGRID) [PMID 22665516, 24981860, 30021884, 34079125]; PPME1 (BioGRID) [PMID 26499835]; PPP1R2 (BioGRID) [PMID 22863883]; PRCP (BioGRID) [PMID 22863883]; PRDX3 (BioGRID) [PMID 24981860]; PRDX4 (BioGRID) [PMID 34079125].
PDIA4 interacts with PREX1 (BioGRID) [PMID 32203420]; PRKAB1 (IntAct) [PMID 17353931]; PRKCSH (BioGRID) [PMID 24981860, 34079125]; PRKCZ (IntAct/BioGRID) [PMID 32707033]; PRKN (BioGRID) [PMID 24244333, 35509820]; PRMT1 (BioGRID) [PMID 35831314]; PSMD4 (BioGRID) [PMID 26344197]; PTGES3 (IntAct) [PMID 25036637]; PTMA (BioGRID) [PMID 22863883, 24981860]; PTMS (BioGRID) [PMID 24981860]; PTPN11 (IntAct) [PMID 35384245]; PTPN14 (IntAct) [PMID 22898364]; PTPRN (IntAct/BioGRID) [PMID 27432908, 27880917]; PTPRO (IntAct/BioGRID) [PMID 27432908, 28330616, 28675297]; PTPRU (BioGRID) [PMID 28675297]; PTRH2 (BioGRID) [PMID 29568061]; PXMP2 (BioGRID) [PMID 34079125]; RALGAPA1 (IntAct/BioGRID) [PMID 30021884]; RAP1GDS1 (BioGRID) [PMID 22863883]; RAPGEF5 (IntAct/BioGRID) [PMID 30021884]; RBM8A (BioGRID) [PMID 24981860]; RCN1 (BioGRID) [PMID 34079125]; RCN2 (BioGRID) [PMID 34079125]; RET (IntAct/BioGRID) [PMID 35384245]; RIGI (BioGRID) [PMID 32513696].
PDIA4 interacts with RIPK4 (IntAct/BioGRID) [PMID 32707033]; RMDN3 (BioGRID) [PMID 32877691]; RNF168 (IntAct/BioGRID) [PMID 30021884]; RNF4 (BioGRID) [PMID 29180619]; ROS1 (IntAct/BioGRID) [PMID 35384245]; RPN1 (BioGRID) [PMID 34079125]; RPN2 (BioGRID) [PMID 34079125]; RPRD1B (BioGRID) [PMID 24981860]; RPS7 (BioGRID) [PMID 35831314]; RUBCN (IntAct/BioGRID) [PMID 30021884]; RYK (IntAct/BioGRID) [PMID 35384245]; SAR1B (BioGRID) [PMID 35271311]; SDF2L1 (BioGRID) [PMID 33961781, 34079125]; SDF4 (BioGRID) [PMID 34079125]; SEC11A (BioGRID) [PMID 34079125]; SEC61B (BioGRID) [PMID 34079125]; SEC62 (BioGRID) [PMID 32788342]; SEC63 (BioGRID) [PMID 34079125]; SEL1L (BioGRID) [PMID 34079125]; SELENOF (BioGRID) [PMID 34079125]; SERPINH1 (BioGRID) [PMID 34079125]; SIL1 (BioGRID) [PMID 34079125]; SIRT7 (BioGRID) [PMID 22586326]; SLC35A3 (BioGRID) [PMID 34079125]; SLC35B4 (BioGRID) [PMID 34079125].
PDIA4 interacts with SMARCB1 (IntAct) [PMID 30108113]; SNX29 (BioGRID) [PMID 33961781]; SOD1 (IntAct/BioGRID) [PMID 24981860, 29128334]; SPCS3 (BioGRID) [PMID 34079125]; SRRT (BioGRID) [PMID 35831314]; STAU1 (BioGRID) [PMID 36232890]; STIM1 (BioGRID) [PMID 34079125]; STK24 (BioGRID) [PMID 22863883]; STK26 (BioGRID) [PMID 22863883]; STMN1 (BioGRID) [PMID 24981860]; STT3B (BioGRID) [PMID 34079125]; SUMF2 (BioGRID) [PMID 34079125]; SUMO2 (BioGRID) [PMID 24981860]; SUN1 (BioGRID) [PMID 34079125]; SYNE3 (BioGRID) [PMID 34079125]; TATDN1 (BioGRID) [PMID 22863883]; TBCB (BioGRID) [PMID 22863883]; TCTN1 (IntAct/BioGRID) [PMID 26638075]; TCTN2 (IntAct/BioGRID) [PMID 26638075]; TCTN3 (IntAct/BioGRID) [PMID 26638075]; TFRC (BioGRID) [PMID 34079125]; TG (HPRD) [PMID 9006956]; TGOLN2 (BioGRID) [PMID 35696571]; THOC1 (BioGRID) [PMID 29395067]; TKT (BioGRID) [PMID 24981860].
PDIA4 interacts with TMED10 (BioGRID) [PMID 34079125]; TMED2 (BioGRID) [PMID 34079125]; TMEM106B (BioGRID) [PMID 33545068]; TMEM131 (BioGRID) [PMID 34079125]; TMEM43 (BioGRID) [PMID 34079125]; TMPRSS11B (BioGRID) [PMID 34709727]; TMPRSS2 (BioGRID) [PMID 34709727]; TMPRSS4 (BioGRID) [PMID 34709727]; TMTC3 (BioGRID) [PMID 34079125]; TMX1 (BioGRID) [PMID 34079125]; TOR1AIP1 (BioGRID) [PMID 34079125]; TOR1AIP2 (BioGRID) [PMID 34079125]; TP53 (BioGRID) [PMID 32807901]; TPM3 (BioGRID) [PMID 24981860]; TRAF6 (IntAct) [PMID 17353931]; TRIM16 (BioGRID) [PMID 35831314]; TRIM24 (IntAct/BioGRID) [PMID 24981860]; TRIM25 (BioGRID) [PMID 29117863]; TRIM33 (BioGRID) [PMID 24981860, 36261009]; TRIM67 (BioGRID) [PMID 36215168]; TTC13 (BioGRID) [PMID 34079125]; TTC17 (BioGRID) [PMID 34079125]; TUBA1B (BioGRID) [PMID 35831314]; TUBB (BioGRID) [PMID 34079125]; TUFM (BioGRID) [PMID 22863883, 32877691].
PDIA4 interacts with TWF2 (BioGRID) [PMID 22863883]; TXNDC16 (BioGRID) [PMID 34079125]; TXNDC5 (BioGRID) [PMID 34079125]; TYRO3 (IntAct/BioGRID) [PMID 35384245]; UBE2M (BioGRID) [PMID 28581483]; UBE2N (BioGRID) [PMID 34079125]; UGGT1 (BioGRID) [PMID 34079125]; UGGT2 (BioGRID) [PMID 34079125]; UGT2B7 (IntAct) [PMID 24366439]; UGT8 (BioGRID) [PMID 34079125]; VAPA (BioGRID) [PMID 34079125]; VAV1 (BioGRID) [PMID 32203420]; VCL (BioGRID) [PMID 22863883]; VLDLR (BioGRID) [PMID 34079125]; VWF (BioGRID) [PMID 10887119]; WDR5 (BioGRID) [PMID 33022573]; WDR55 (BioGRID) [PMID 35831314]; WWP1 (BioGRID) [PMID 35264565]; YWHAB (BioGRID) [PMID 24981860]; YWHAE (BioGRID) [PMID 22863883, 35831314]; YWHAG (BioGRID) [PMID 24981860]; YWHAH (BioGRID) [PMID 22863883]; ZMPSTE24 (BioGRID) [PMID 34079125]; ZNF652 (IntAct/BioGRID) [PMID 30021884]; ZRANB1 (BioGRID) [PMID 35944360].